GOBP_NEURAL_NUCLEUS_DEVELOPMENT
Homo sapiens, MSigDB 2026.2.Hs, GO biological process

neural nucleus development

Exact source: GO:0048857

Members (54):
- TTBK1 (tau tubulin kinase 1)
- CALM1 (calmodulin 1)
- G6PD (glucose-6-phosphate dehydrogenase)
- NFIB (nuclear factor I B)
- MAG (myelin associated glycoprotein)
- SYPL2 (synaptophysin like 2)
- S100A1 (S100 calcium binding protein A1)
- KCNE1 (potassium voltage-gated channel subfamily E regulatory subunit 1)
- CKB (creatine kinase B)
- CALM2 (calmodulin 2)
- PLP1 (proteolipid protein 1)
- FOXP2 (forkhead box P2)
- COX6B1 (cytochrome c oxidase subunit 6B1)
- CNP (2',3'-cyclic nucleotide 3' phosphodiesterase)
- GNB4 (G protein subunit beta 4)
- KCNC1 (potassium voltage-gated channel subfamily C member 1)
- CASP5 (caspase 5)
- ATF2 (activating transcription factor 2)
- RHOA (ras homolog family member A)
- ACTB (actin beta)
- DYNLL1 (dynein light chain LC8-type 1)
- KCNC2 (potassium voltage-gated channel subfamily C member 2)
- MAPKAP1 (MAPK associated protein 1)
- SUDS3 (SIN3A corepressor complex component SDS3)
- YWHAH (tyrosine 3-monooxygenase/tryptophan 5-monooxygenase activation protein eta)
- SEC16A (SEC16 homolog A, endoplasmic reticulum export factor)
- GLUD1 (glutamate dehydrogenase 1)
- PADI2 (peptidyl arginine deiminase 2)
- HSPA5 (heat shock protein family A (Hsp70) member 5)
- CHRNB2 (cholinergic receptor nicotinic beta 2 subunit)
- H2BC12L (H2B clustered histone 12 like)
- RAD1 (RAD1 checkpoint DNA exonuclease)
- NDRG2 (NDRG family member 2)
- BASP1 (brain abundant membrane attached signal protein 1)
- PHOX2B (paired like homeobox 2B)
- YWHAE (tyrosine 3-monooxygenase/tryptophan 5-monooxygenase activation protein epsilon)
- CDC42 (cell division cycle 42)
- SYNGR3 (synaptogyrin 3)
- INA (internexin neuronal intermediate filament protein alpha)
- GRIN3A (glutamate ionotropic receptor NMDA type subunit 3A)
- NKX2-1 (NK2 homeobox 1)
- CCDC14 (coiled-coil domain containing 14)
- YWHAQ (tyrosine 3-monooxygenase/tryptophan 5-monooxygenase activation protein theta)
- SIRT2 (sirtuin 2)
- ZNF148 (zinc finger protein 148)
- LDHA (lactate dehydrogenase A)
- FGF9 (fibroblast growth factor 9)
- POTEE (POTE ankyrin domain family member E)
- ATP5PF (ATP synthase peripheral stalk subunit F6)
- CALM3 (calmodulin 3)
- ZNF430 (zinc finger protein 430)
- ATP5PB (ATP synthase peripheral stalk-membrane subunit b)
- NDUFS3 (NADH:ubiquinone oxidoreductase core subunit S3)
- MAOB (monoamine oxidase B)
